QL47
Homo sapiens, Probes & Drugs

Targets (7):
- EGFR (epidermal growth factor receptor): covalent; biochemical pActivity 6.06; cellular pActivity 6.06
- JAK3 (Janus kinase 3): covalent; biochemical pActivity 5.38; cellular pActivity 5.48
- BTK (Bruton tyrosine kinase): covalent; biochemical pActivity 7.85; cellular pActivity 7.18
- BMX (BMX non-receptor tyrosine kinase): covalent; biochemical pActivity 7.72; cellular pActivity 7.27
- TEC (tec protein tyrosine kinase): biochemical pActivity 6.71
- BLK (BLK proto-oncogene, Src family tyrosine kinase): covalent; biochemical pActivity 6.44
- MTOR (mechanistic target of rapamycin kinase): biochemical pActivity 5.92
